Organism: Macaca mulatta
Source: Gene Ontology annotations
Aspect: biological process
Evidence codes: IBA biological aspect of ancestor; IEA electronic annotation; ISS sequence or structural similarity

Genes annotated directly (3):
- CBX3 (chromobox 3): involved in, IEA; IBA
- BAHD1 (bromo adjacent homology domain containing 1): involved in, IEA; IBA
- HMGA2 (high mobility group AT-hook 2): involved in, ISS

Genes annotated directly: involved in, IBA (32):
- KMT5A (lysine methyltransferase 5A)
- SMARCAD1 (SWI/SNF-related, matrix-associated actin-dependent regulator of chromatin, subfamily a, containing DEAD/H box 1)
- EED (embryonic ectoderm development)
- SMARCA4 (SWI/SNF related, matrix associated, actin dependent regulator of chromatin, subfamily a, member 4)
- H2AZ2 (H2A.Z variant histone 2)
- MACROH2A2 (macroH2A.2 histone)
- BAZ2A (bromodomain adjacent to zinc finger domain 2A)
- H2AC1 (H2A clustered histone 1)
- F6PS34
- EZH1 (enhancer of zeste 1 polycomb repressive complex 2 subunit)
- H2AX (H2A.X variant histone)
- H2AC12 (H2A clustered histone 12)
- BAZ2B (bromodomain adjacent to zinc finger domain 2B)
- LMNA (lamin A/C)
- LMNB2 (lamin B2)
- LMNB1 (lamin B1)
- H2AC16 (H2A clustered histone 16)
- MACROH2A1 (macroH2A.1 histone)
- BAP1 (BRCA1 associated deubiquitinase 1)
- H2AC13 (H2A clustered histone 13)
- H2AC8 (H2A clustered histone 8)
- H2AC6 (H2A clustered histone 6)
- H2AC14 (H2A clustered histone 14)
- SMARCA1 (SWI/SNF related, matrix associated, actin dependent regulator of chromatin, subfamily a, member 1)
- H2AJ (H2A.J histone)
- SMARCA2 (SWI/SNF related, matrix associated, actin dependent regulator of chromatin, subfamily a, member 2)
- HDAC1 (histone deacetylase 1)
- F7C6W4
- H2AC20 (H2A clustered histone 20)
- RSF1 (remodeling and spacing factor 1)
- H2AC21 (H2A clustered histone 21)
- H2AB3 (H2A.B variant histone 3)

Genes annotated directly: involved in, IEA (13):
- SUV39H2 (SUV39H2 histone lysine methyltransferase)
- UBR2 (ubiquitin protein ligase E3 component n-recognin 2)
- SPTY2D1 (SPT2 chromatin protein domain containing 1)
- G2E3 (G2/M-phase specific E3 ubiquitin protein ligase)
- SUV39H1 (SUV39H1 histone lysine methyltransferase)
- TNP1 (transition protein 1)
- SIRT1 (sirtuin 1)
- H1-0 (H1.0 linker histone)
- RB1 (RB transcriptional corepressor 1)
- KMT2D (lysine methyltransferase 2D)
- DOT1L (DOT1 like histone lysine methyltransferase)
- SIN3A (SIN3 transcription regulator family member A)
- UHRF1 (ubiquitin like with PHD and ring finger domains 1)

Genes annotated directly: involved in, IBA; IEA (7):
- A0A5F8AB41
- CBX1 (chromobox 1)
- CBX5 (chromobox 5)
- EZH2 (enhancer of zeste 2 polycomb repressive complex 2 subunit)
- HDAC2 (histone deacetylase 2)
- LOC695847 (chromobox protein homolog 3-like)
- SMARCA5 (SWI/SNF related, matrix associated, actin dependent regulator of chromatin, subfamily a, member 5)

Further genes annotated to more specific terms (64):
A0A5F8ART4 ARB2A ATF7IP ATRX BEND3 C19H19orf84 CDYL CENPV DNMT1 DNMT3A DNMT3L EHMT2 FKBP6 H1-2 HAT1 HDAC3 HELLS HNRNPK HNRNPU JARID2 KAT8 LBR LOC705273 LRIF1 MAEL
MBD1 MBD2 MBD3 MBD3L1 METTL3 MORC2 MPHOSPH8 NRDE2 PCGF3 PCGF5 PIWIL1 PIWIL2 PPHLN1 PPM1D RBM15 RBM15B RIF1 RLIM RRP8 SETDB1 SIRT2 SIRT6 SMCHD1 SMYD5 SPEN
SPOCD1 SUZ12 TASOR TDRD1 TDRD3 TDRD5 TDRD9 TNRC18 TRIM28 UBR5 YTHDC1 ZNF304 ZNF512 ZNFX1

GO term: heterochromatin formation
An epigenetic gene silencing mechanism in which chromatin is compacted into heterochromatin, resulting in a chromatin conformation refractory to transcription. This process starts with heterochromatin nucleation, its spreading, and ends with heterochromatin boundary formation.
Identifier: GO:0031507
Synonyms: chromatin silencing; chromatin-mediated silencing; establishment of heterochromatin architecture; heterochromatin assembly
Parent terms: is a cellular component assembly; is a negative regulation of gene expression, epigenetic; is a heterochromatin organization
Child terms with annotated genes: dosage compensation by inactivation of X chromosome (18); regulatory ncRNA-mediated heterochromatin formation (19); heterochromatin boundary formation (1); facultative heterochromatin formation (11); constitutive heterochromatin formation (46)
